Organism: Drosophila melanogaster
Source: Alliance of Genome Resources disease annotations
Evidence codes: IEA electronic annotation

Associated genes (1):
- sicily (severe impairment of CI with lengthened youth): implicated via orthology, IEA based on NDUFAF6 (Hsa)

Disease: Fanconi renotubular syndrome 5
A Fanconi syndrome that is characterized by proximal renotubular dysfunction from birth, followed by progressive kidney disease and pulmonary fibrosis and that has material basis in homozygous mutation in the NDUFAF6 gene on chromosome 8q22.
Identifier: DOID:0080761
Synonyms: Acadian-variant Fanconi syndrome; FRTS5
Parent terms: is a autosomal recessive disease; is a Fanconi syndrome
